# PE/CA-PJ49

Organism: Homo sapiens
Source: Enrichr library DepMap CRISPR GeneDependency CellLines 2023
Set type: genes whose CRISPR knockout reduces the fitness of a cancer cell line
Resource: https://depmap.org/

Genes (402):
SOX9, TSR3, MYO1H, TP63, RELA, ZBTB12, GGNBP2, INTS10, OR1E2, KLF10, ARPC2, ZFP36L2, BARD1, TM2D2, ALDOC, CERS2, GOLGA8R, SLIRP, TLN1, PPP6R3, KAT2A, ATP6V0E1, MRE11, PCNX3, COG4,
ANKRD49, GOLGA6D, NUP35, EIF5AL1, VPS52, SDHAF2, SSBP3, VPS29, PKN2, LRRC37A2, STRIP1, AK2, IDH3A, UBE2H, VOPP1, F3, MYBL2, RAB7A, ATP23, IGF1R, B3GNT2, RAB5C, TEAD1, FAM25A, VPS54,
LSM14A, PXN, UFC1, CNOT2, NASP, YME1L1, MARK2, TNFAIP3, NME6, ARID2, IMMT, SOCS3, SCAF4, H2AC8, POC5, UGP2, EHMT2, GRK2, CTC1, AKIRIN1, SINHCAF, CAPRIN1, NCSTN, METTL1, MED24,
RHOA, TNPO1, BIRC6, SLC25A5, STEEP1, CADM4, YIPF5, VEZF1, PNKP, ITGA3, PSENEN, LGALS9, SMIM3, KIFBP, CTNNA1, HNRNPD, WDR4, UBA5, MRPL9, UBIAD1, MRPS35, CEPT1, RNF123, ASS1, DICER1,
LIN54, C17orf58, EMC6, ATP5PO, ADAMTSL4, EXOC4, ZNRD2, ICE2, ATP5ME, TSC22D2, TENT4B, GTSE1, THOC6, CD44, PTPN1, KLF17, MRPS15, KATNB1, CYFIP1, HEXIM1, BRI3, FBXO22, ITGB1, KIF22, EPG5,
OR4C46, NSMCE2, BTAF1, TEAD3, STAG2, ZNF687, TSPYL5, MAEA, COASY, DIAPH3, TEN1, COMMD3, UFM1, PMVK, GON4L, SCNM1, TMX2, ANKRD17, AQP7, DLG5, BRD2, NSMCE4A, VPS53, TECR, PTP4A1,
ALX3, MRPL11, FARS2, ALG10B, MMGT1, MYO15A, LENG8, PIK3CA, CRK, RPRD2, MED7, GFM1, ERBB2, NACA2, PARL, SETDB1, RAB10, UAP1, EIF5B, TMEM41A, INTS15, SOWAHC, GNL1, INTS13, SLC7A5,
NDUFB4, C9orf78, OLFML3, QRSL1, CIT, SLC35A3, NME2, PAK2, FIS1, H3C11, TMCO6, ALG6, DDA1, PDCD6IP, CAND1, PGM3, STT3A, ZFP36L1, CUL2, POLR1G, MTCH2, CCDC6, GUCA2A, SCYL1, USE1,
BBLN, VPS4A, PTCD1, SNRPA, AGAP9, CCDC22, KRTAP5-3, ASCC3, TKT, CHCHD3, TUBD1, RRAGA, ZNF217, TRAF2, TXNRD1, TPRKB, TRAF3, C1D, ZFC3H1, DNLZ, PLA2G12A, MTHFD1, TRIP13, CCDC12, UFL1,
DOLPP1, TM7SF2, TFAP4, EDC4, HJV, SPAG5, NUP58, PDCD5, MRPL24, BRMS1, WDR73, NKTR, PCNP, ATP6V0A1, LARS2, RAPGEFL1, FUBP1, INTS14, RBM15, COP1, PDCL, RAPGEF1, USP1, ARTN, ORC3,
DCPS, MPRIP, ACSL4, VPS26A, MAPRE1, LAMTOR4, PBX2, CCDC144A, PDCL3, LMNB1, YIPF3, SPNS1, PPP6C, BCAR1, RBM33, GIT1, SAMD4B, ASPM, METTL15, ALG8, FLII, SLC3A2, UTP14A, ILK, MIOS,
TUBB4B, PCM1, CTDNEP1, UMPS, MARCHF5, EPOP, KIF20B, ADNP, SSR2, SGPP1, COMT, TOMM70, UQCR11, EMC1, RBM10, EMC2, ATAD5, CXCL2, KIFC1, TXNDC9, WDR26, NFE2L1, CNOT7, CORO6, ACSL3,
PPARGC1B, RCOR1, GAB1, DOLK, OST4, SVBP, MKI67, DCTN1, RANBP1, TRNAU1AP, EGFR, TMEM167A, EMC4, PDK2, ADAT2, RTTN, TRMT2A, FOSL1, TSEN34, DNAJB6, ZFX, AGPAT2, KLF5, LLPH, RHOC,
ZNF236, HSF1, USP18, PTK2, ADSS2, ZBTB39, RMND5A, ARHGEF7, VCF2, MRPL12, TIPARP, CDK6, SDHB, MATN1, ZNHIT1, MIDN, COG2, ATXN7L3, ADAT3, HNRNPF, RSPH9, SPPL2C, DUSP12, NSMCE1, FRG2C,
PRPF39, PIGH, CAD, ODR4, ZCCHC7, HEMK2, DDN, SNRNP48, ZC3H13, HSPA14, IER3IP1, ZNF511, ERCC6L, CKS2, SLC4A7, EFR3A, ZFAND5, ADAM11, HNRNPA1L2, PRAMEF18, MBTPS2, MIX23, CYB5B, TGIF1, VEZT,
C18ORF21, SETD1B, UGCG, SHC1, RANBP3, VTI1B, KIF14, SEPTIN2, JMJD6, PI4KB, VPS4B, NUTM2A, CNPY2, DROSHA, DRG1, KLF16, MRPL19, SREBF1, UBE2S, UBA6, DRAP1, RAB18, BRAT1, EIF3K, MRPS6,
ATP5MC2, TACC3
